Organism: Schizosaccharomyces pombe
Source: Gene Ontology annotations
Aspect: biological process
Evidence codes: EXP inferred from experiment; IBA biological aspect of ancestor; IC inferred by curator; IEA electronic annotation; IMP mutant phenotype; ISO sequence orthology; ISS sequence or structural similarity

Genes annotated directly (14):
- alg1 (mannosyltransferase complex subunit Alg1): involved in, IC; ISS
- alg10 (dolichyl-phosphate-glucose--glycolipid alpha-glucosyltransferase Alg10): involved in, EXP PMID:30389790; IEA
- alg11 (GDP-Man:Man3GlcNAc2-PP-Dol alpha-1,2-mannosyltransferase Alg11): involved in, IMP PMID:11015724; IBA
- alg12 (dolichyl-P-Man:Man(7)GlcNAc(2)-PP-dolichyl-alpha-1,6-mannosyltransferase): involved in, ISO; ISS
- alg13 (N-acetylglucosaminyldiphosphodolichol N-acetylglucosaminyltransferase Alg13): involved in, IEA; ISO
- alg14 (UDP-GlcNAc transferase associated protein Alg14): involved in, IEA; IBA
- alg3 (dolichol-P-Man-dependent alpha(1-3) mannosyltransferase Alg3): involved in, IMP PMID:20854854
- alg5 (dolichyl-phosphate beta-glucosyltransferase Alg5): involved in, IMP PMID:27587357; IBA
- alg6 (glucosyltransferase Alg6): involved in, IMP PMID:27587357; IMP PMID:9813085; IBA
- alg8 (dolichyl glucosyltransferase Alg8): involved in, ISS; IBA
- alg9 (mannosyltransferase complex subunit Alg9): involved in, ISO
- gls1 (glucosidase I Gls1): involved in, IMP PMID:30389790
- gpt2 (UDP-N-acetylglucosamine--dolichyl-phosphate N-acetylglucosaminephosphotransferase): involved in, IMP PMID:7893167; IEA
- rft1 (Man5GlcNac2-PP-Dol translocation protein Rft1): involved in, IEA; ISS

Genes annotated directly: involved in, IBA (5):
alg2, dfg10, dpm1, dpm2, dpm3

GO term: dolichol-linked oligosaccharide biosynthetic process
The chemical reactions and pathways resulting in the formation of dolichol-linked oligosaccharide, usually by a stepwise addition of glycosyl chains to endoplasmic reticulum membrane-bound dolichol-P.
Identifier: GO:0006488
Synonyms: dolichol-linked oligosaccharide anabolism; dolichol-linked oligosaccharide biosynthesis; dolichol-linked oligosaccharide formation; dolichol-linked oligosaccharide synthesis; N-linked glycan precursor biosynthesis; N-linked glycan precursor biosynthetic process
Parent terms: is a carbohydrate derivative biosynthetic process; part of protein N-linked glycosylation
